# ANABASINE HYDROCHLORIDE

Organism: Homo sapiens
Source: Probes & Drugs

Targets (15):
- CHRNA10 (cholinergic receptor nicotinic alpha 10 subunit): biochemical pActivity 5.58
- CHRNA2 (cholinergic receptor nicotinic alpha 2 subunit): biochemical pActivity 5.58
- CHRNA3 (cholinergic receptor nicotinic alpha 3 subunit): biochemical pActivity 5.58
- CHRNA4 (cholinergic receptor nicotinic alpha 4 subunit): biochemical pActivity 5.58
- CHRNA5 (cholinergic receptor nicotinic alpha 5 subunit): biochemical pActivity 5.58
- CHRNA6 (cholinergic receptor nicotinic alpha 6 subunit): biochemical pActivity 5.58
- CHRNA7 (cholinergic receptor nicotinic alpha 7 subunit): biochemical pActivity 5.58
- CHRNA9 (cholinergic receptor nicotinic alpha 9 subunit): biochemical pActivity 5.58
- CHRNB2 (cholinergic receptor nicotinic beta 2 subunit): biochemical pActivity 5.58
- CHRNB3 (cholinergic receptor nicotinic beta 3 subunit): biochemical pActivity 5.58
- CHRNB4 (cholinergic receptor nicotinic beta 4 subunit): biochemical pActivity 5.58
- CYP2A6 (cytochrome P450 family 2 subfamily A member 6): biochemical pActivity 4.49
- NACHRALPHA5: biochemical pActivity 5.43
- POLB (DNA polymerase beta): biochemical pActivity 5.45
- SMN1 (survival of motor neuron 1, telomeric): biochemical pActivity 4.85
